Relations of Homo sapiens MED27 in MSigDB transcription factor motif sets, through Pathway Commons

MED27 has its expression controlled by CREB1; FOXO4; GATA1; LEF1; NF1; TAL1; TCF3; ZEB1.